# Follicle stimulating hormone deficiency

Organism: Homo sapiens
Source: DisGeNET, all sources
Class: Disease or Syndrome

Score 0.3 or more (1):
- FSHB (follicle stimulating hormone subunit beta)

Score below 0.1, mostly text-mined (10):
GH1 PRL FOXL2 CYP19A1 GNRHR SMAD4 POMC POU1F1 PROP1 SLC20A1

UMLS: C0342386
